immunodeficiency 15B
Rattus norvegicus, Alliance of Genome Resources disease annotations

A severe combined immunodeficiency characterized by onset in infancy of life-threatening bacterial, fungal, and viral infections, failure to thrive, impaired differentiation and activation of immune cells, and hypo- or agammaglobulinemia but relatively normal B and T cell numbers that has material basis in homozygous or compound heterozygous mutation in the IKBKB gene on chromosome 8p11.21.

Identifier: DOID:0111959
Synonyms: IMD15B; SEVERE COMBINED IMMUNODEFICIENCY DUE TO IKK2 DEFICIENCY
Parent terms: is a autosomal recessive disease; is a severe combined immunodeficiency; is a IMMUNODEFICIENCY 15
Evidence codes: IEA electronic annotation

Associated genes (1):
- Ikbkb (inhibitor of nuclear factor kappa B kinase subunit beta): implicated via orthology, IEA based on IKBKB (Hsa)
